Organism: Mus musculus
Source: Alliance of Genome Resources disease annotations
Evidence codes: IEA electronic annotation; TAS traceable author statement

Associated genes (1):
- Eef1a2 (eukaryotic translation elongation factor 1 alpha 2): implicated via orthology, IEA based on EEF1A2 (Hsa) | implicated, TAS (Eef1a2<em#Abb>) PMID:32160274

Disease: autosomal dominant intellectual developmental disorder 38
An autosomal dominant intellectual developmental disorder that has material basis in an autosomal dominant mutation of the EEF1A2 gene on chromosome 20q13.33.
Identifier: DOID:0070068
Synonyms: autosomal dominant mental retardation 38; autosomal dominant non-syndromic intellectual disability 38; INTELLECTUAL DISABILITY, AUTOSOMAL DOMINANT 38; MRD38; PRELDS; psychomotor retardation, epilepsy, and language disability syndrome
Parent terms: is a autosomal dominant intellectual developmental disorder
